TXNDC15
Homo sapiens, Enrichr library BioPlex 2017

Set type: proteins that physically interact with the named protein or belong to its complex
Resource: http://bioplex.hms.harvard.edu/

Genes (32):
ASIC4, ATP1B4, ATP2B3, BRINP3, CERS6, FUT3, GPHRB, GPR21, GRAMD2B, IL17A, LMAN2L, MARCHF6, MCUB, MPPE1, NEK4, OBP2A, ORC4, PIGN, PON2, RPTOR, SDAD1, SERPINA12, SLAMF1, SLC17A2, SLC67A1,
SLC7A3, SPPL2B, TAFAZZIN, TAPT1, TMPRSS11B, TMTC4, TUBA4A
